Relations of Homo sapiens TUBB8B in curated interaction databases, through Pathway Commons

TUBB8B interacts with ADAR (IntAct) [PMID 22810585]; BACE1 (IntAct) [PMID 20354142].